GO term: negative regulation of clathrin-dependent endocytosis
Species: Danio rerio
Database: Gene Ontology annotations
Description: Any process that stops, prevents or reduces the frequency, rate or extent of clathrin-mediated endocytosis.
Identifier: GO:1900186
Synonyms: down regulation of clathrin coated pit-dependent endocytosis; down regulation of clathrin-dependent endocytosis; down regulation of clathrin-mediated endocytosis; down-regulation of clathrin coated pit-dependent endocytosis; down-regulation of clathrin-dependent endocytosis; down-regulation of clathrin-mediated endocytosis
Parent terms: is a negative regulation of receptor-mediated endocytosis; is a regulation of clathrin-dependent endocytosis
Regulates: negatively regulates clathrin-dependent endocytosis
Aspect: biological process
Evidence codes: IBA biological aspect of ancestor

Genes annotated directly (1):
- unc119a1 (unc-119 lipid binding chaperone a1): involved in, IBA
